GOLGA2P11 (Homo sapiens): relations recorded in MSigDB transcription factor motif sets

GOLGA2P11 has its expression controlled by NR3C1; REPIN1; TCF3; TFAP4.